GOCC_NON_MOTILE_CILIUM
Mus musculus, MSigDB 2026.2.Mm, GO cellular component

non-motile cilium

Exact source: GO:0097730

Members (206):
Abca4, Adcy3, Adgrv1, Ahi1, Alpk1, Ank3, Ano2, Arl13a, Arl13b, Arl3, Arr3, Atp1a4, Bbs4, Bbs7, Bsg, C130074G19Rik, Cacna1f, Ccdc66, Cdc14a, Cdh23, Cdhr1, Cep250, Cep290, Cep89, Cerkl,
Cetn1, Cetn2, Cetn3, Cfap410, Cfap69, Cfap96, Cib2, Cnga1, Cnga2, Cnga3, Cnga4, Cngb1, Cngb3, Crb1, D630045J12Rik, Dcdc2a, Dnaaf4, Drd1, Drd2, Drd5, Dynll2, Elmod3, Enkd1, Erich3, Exoc2,
Exoc5, Exoc7, Exoc8, Fam161a, Galr2, Galr3, Gli1, Gli2, Gli3, Glis2, Gnat1, Gnat2, Gnat3, Gnb1, Gnb3, Gnb5, Gngt1, Gngt2, Gpr161, Gpr83, Grk1, Grk2, Grxcr1, Guca1a, Guca1b,
Gucy2d, Gucy2e, Gucy2f, Hnf1a, Hyls1, Ift122, Ift140, Ift20, Ift52, Ift57, Ift80, Ift88, Iftap, Impg1, Inha, Iqcb1, Kif17, Kif3a, Kifap3, Kncn, Lca5, Lyar, Magi2, Mak, Map1a,
Map1b, Mc4r, Mchr1, Mdm1, Mertk, Mkks, Mlf1, Myo3b, Myo5a, Myo7a, Myrip, Nmur1, Npffr1, Nphp1, Nphp4, Npy2r, Npy5r, Nup42, Nxnl1, Ocrl, Opn1mw, Opn1sw, Opn3, Opn5, Pcare,
Pcdh15, Pcdhb16, Pcdhb22, Pdc, Pde6a, Pde6b, Pde6c, Pde6d, Pde6g, Pde6h, Pex6, Pgr15l, Phlpp2, Phyh, Pip4k2a, Pkd1l1, Pkd2, Pkd2l1, Pkhd1, Plekhb1, Prcd, Prkca, Prlhr, Prom1, Prph,
Prph2, Ptch1, Ptgs1, Ptprk, Qrfpr, Rab27a, Rab37, Rab8a, Rac1, Rapgef4, Rcvrn, Rd3, Rgs9, Rgs9bp, Rho, Rom1, Rp1, Rp1l1, Rpgr, Rpgrip1, Rpgrip1l, Rsph9, Sag, Sdccag8, Septin2,
Septin9, Shank2, Slc24a1, Slc24a2, Slc24a4, Smo, Spata7, Sptbn5, Sstr3, Strc, Stx3, Sufu, Tbcc, Tiam1, Tmem237, Topors, Tsga10ip, Ttc8, Ttll4, Ttll5, Ttll6, Ttll7, Tubg1, Tulp1, Tulp3,
Ush1c, Ush1g, Ush2a, Vcan, Wdr19, Whrn
